GO term: coenzyme A catabolic process
Species: Xenopus tropicalis
Database: Gene Ontology annotations
Description: The chemical reactions and pathways resulting in the breakdown of coenzyme A, 3'-phosphoadenosine-(5')diphospho(4')pantatheine, an acyl carrier in many acylation and acyl-transfer reactions in which the intermediate is a thiol ester.
Identifier: GO:0015938
Synonyms: CoA catabolism; coenzyme A breakdown; coenzyme A catabolism; coenzyme A degradation
Parent terms: is a coenzyme A metabolic process; is a sulfur compound catabolic process; is a purine-containing compound catabolic process; is a nucleoside phosphate catabolic process
Aspect: biological process
Evidence codes: IBA biological aspect of ancestor

Genes annotated directly (2):
- nudt8 (nudix hydrolase 8): involved in, IBA
- mpp2 (MAGUK p55 scaffold protein 2): involved in, IBA
